Organism: Homo sapiens
Source: GenCC gene-disease validity submissions

Genes (1):
- PIGK (phosphatidylinositol glycan anchor biosynthesis class K): moderate (autosomal recessive, Ambry Genetics); strong (autosomal recessive, Labcorp Genetics (formerly Invitae)) PMID:32220290; strong (autosomal recessive, G2P) PMID:32220290; strong (autosomal recessive, PanelApp Australia) PMID:32220290; 1 more

Disease: neurodevelopmental disorder with hypotonia and cerebellar atrophy, with or without seizures
Identifier: MONDO:0030037
